disease of cellular proliferation
Homo sapiens, DISEASES (Jensen lab), knowledge channel; confidence from 1 to 5

A disease that is characterized by abnormally rapid cell division.

Identifier: DOID:14566
Synonyms: cell process disease; malignancies; malignancy; neoplasia; neoplasias; neoplasm
Parent terms: is a disease
Child terms with annotated genes: pre-malignant neoplasm (9); benign neoplasm (76); X-linked immunodeficiency with magnesium defect, Epstein-Barr virus infection, and neoplasia (1); cancer (496); Multiple Primary Neoplasms (20); Neoplasms by Histologic Type (173); Neoplasms by Site (242); Hereditary Neoplastic Syndromes (57); Cysts (25)

Genes annotated directly (6):
- ACTB (actin beta): confidence 2, AmyCo
- ACTG1 (actin gamma 1): confidence 2, AmyCo
- KRT1 (keratin 1): confidence 3, AmyCo | confidence 4, AmyCo
- KRT14 (keratin 14): confidence 3, AmyCo | confidence 4, AmyCo
- KRT5 (keratin 5): confidence 3, AmyCo | confidence 4, AmyCo
- LGALS7 (galectin 7): confidence 2, AmyCo

Genes annotated directly: confidence 4, UniProtKB-KW (261):
WNT1, TCL1B, TCHP, MYB, TCL1A, HIF3A, NSD3, MLLT11, TRIM27, ETV6, GLI1, TFG, PLAG1, SRC, SS18, USP4, BCL6, NKX3-1, BCL3, PRCC, RASSF5, RRAS2, STIL, FSTL3, SACK1B,
BCAS3, TSC2, FOXO4, AFDN, YES1, EVI2A, BMI1, WWTR1, WNT3, BUB1B, MLLT1, FYRD1, C10orf90, CYLD, NCOA4, STYK1, TPR, CCN4, ETS1, CHD5, BRMS1, TCF3, BCL10, AXL, KCTD11,
SUZ12, POU2AF1, YAP1, SSX2, TXNIP, TCTA, FOXO1, RAB8A, HIC1, MOS, ZMYND11, BCL9, ELF4, WDR11, CTCF, RHOA, MCF2L, CCNL1, VAV1, PATZ1, DNAJC27, KAT6A, SIRT6, AGAP2, TPM3,
SETD2, MSH2, FGR, ETS2, CDT1, FGF4, AURKA, PAX7, DOCK4, MFHAS1, GMPS, HCK, TRIM37, AFF4, PNN, TBC1D3, NUP214, SSX2B, SALL4, PICALM, AMBRA1, ARHGAP26, MLH1, BAX, RUFY3,
ARHGEF5, TNFRSF17, HOPX, SET, LMO2, HMGA2, AKAP13, CARS1, NR4A3, REL, PTTG1, FRAT1, RNF213, SIRT4, SSX1, USP6, MCC, PHB1, ING4, KDSR, CAVIN3, PDCD4, ZMYND8, FGF6, IL2,
JAZF1, RECK, DAB2, MAFB, HLF, JUN, DDX6, PCM1, TAL1, RARB, GFI1B, PTTG2, DCUN1D1, PIM1, NDRG2, NPRL2, FOS, ING1, SKI, OLIG2, ZFYVE19, KCTD21, BANP, SACK1A, CDKN1B,
CCDC6, AFF1, NF2, MCF2, PDGFD, DAB2IP, LHX4, FCGR2B, FGF5, FRK, FER, CSF1R, NSD2, LIMD1, PAX5, EPS15, NFKB2, URI1, SPI1, KCTD6, LYL1, PRC1, ARHGEF12, AKT2, PBX1,
TFE3, CMC4, NCKIPSD, SH3GL1, ZNF320, SACK1D, CEACAM5, PIM3, BRCC3, CCAR2, LIN9, MLLT3, FES, FOXO3, MTCP1, DDIT3, RBM15, CREB3L2, XBP1, TRIM24, CBL, LYN, GPS2, NET1, FYN,
MAS1, AGR2, CSNK2A3, FGF3, MLLT6, TAL2, DEK, PRKCI, WWOX, NSD1, PYCARD, MLLT10, SEC31A, LCK, CRK, MERTK, TOP1, PRKCA, LETMD1, ZNF521, BRD7, NEURL1, XAF1, PIM2, HOXA9,
MRTFA, GSDME, ENTPD5, PTCH1, PDGFRB, LGR6, AXIN1, DCC, TFPT, BTG1, MYC, BCL2, PARK7, ZBTB7C, GAS7, EVI2B, SPECC1, ELL, ECT2, BCAS4, MECOM, TP73, RBMX, KIF20B, CEACAM6,
TLX1, SUFU, NCOA1, ASPSCR1, FAM3C, AKIP1, PAF1, PRKCD, PAX3, TAF15, NTRK1

Genes annotated directly: confidence 5, MedlinePlus (146):
AADAC, AAMP, AANAT, AARS1, ABCA3, ABCB7, AMER1, AR, ARID1A, ASIP, ATM, BAP1, BARD1, BRIP1, CALR, CASP8, CCNE1, CD82, CDH1, CDK10, CDK4, CDK6, CDKN1A, COL1A1, CREBBP,
CTLA4, CTNNA1, CTNNB1, CXCR4, CYP19A1, DDR2, DGCR8, DLEC1, DROSHA, EGF, EHBP1, ELF3, EP300, ERBB2, ERBB3, ETV4, EZH2, FAT1, FCRL4, FEV, FGFR3, FGFR4, FIP1L1, GNMT, H19,
HERC2, HNF1B, HOXB13, IDH1, IDH2, IGF2, IRF4, ITGA6, KDM6A, KEAP1, KIF1B, KITLG, KLF6, KMT2B, KMT2C, KMT2D, LAMA2, LIG4, LRP2, LSP1, MAD1L1, MAP2K1, MAP3K1, MC1R, MED12,
MITF, MPL, MRE11, MSMB, MSR1, MTAP, MX2, MYD88, MYH7B, NBN, NDC80, NOTCH1, NRG1, NUMA1, OCA2, OPCML, ORAI1, PCDHA13, PCNT, PEG3, PHOX2B, PIGU, PLA2G6, PLXNB1, POT1,
POU6F2, PPP2R1B, PRKN, PTPN3, PWWP3A, RAC1, RAD50, RAD51, RAD51C, RAD51D, RADIL, RB1, REST, RHOB, RIT1, RNASEL, RNF43, ROBO2, SDHA, SDHB, SDHC, SDHD, SLC2A4, SLC45A2, SMAD4,
SMARCA4, SPTAN1, SRD5A2, STAG2, STAT3, STAT5B, STIM1, STK11, TBXT, TERT, TGFBR1, THPO, TMEM127, TOX3, TPCN2, TYR, TYRP1, WRN, XRCC2, XRCC3, ZFHX3

Genes annotated directly: confidence 5, MedlinePlus | confidence 4, UniProtKB-KW (63):
ZBTB16, PTEN, IRF1, EPHB2, FUS, KMT2A, MAP3K8, HRAS, ROS1, EGFR, MDM2, ABL1, WT1, PALB2, CCND1, PIK3CA, NRAS, BRAF, ERG, RASSF1, GNAS, PML, ETV1, CDKN2A, MXI1,
BRCA1, ARAF, RARA, NF1, FGFR2, CBFB, MAF, PDGFRA, TP53, RET, MYCN, EWSR1, ALK, VHL, ELAC2, TET2, JAK2, KIT, TSC1, FLI1, APC, CHEK2, CDC73, KRAS, MYH11,
BRCA2, BCR, AKT1, SMARCB1, MET, PDGFB, FLT3, NPM1, RAF1, LMO1, RUNX1, PBRM1, RUNX1T1

Genes annotated directly: confidence 4, AmyCo (10):
APCS APOA4 APOE CALCA CALCB CHGB ODAM PRL SAA1 SAA2

Further genes annotated to more specific terms (67):
MUTYH, PMS1, KRR1, PRKAR1A, LIFR, PIGA, POLH, LZTR1, CCM2, ERCC5, DNMT3A, MAGT1, DICER1, ALAS2, FTO, EXT2, HEPACAM, EXT1, ASXL1, THADA, AOPEP, SRSF2, FSHR, B2M, GLI3,
TEK, BDNF, PAX6, DENND1A, RNASET2, KLLN, ERCC2, RAB5B, TGFBR2, PMS2, LHCGR, BMPR1A, MSH6, ERCC4, ERCC1, TBXAS1, FLNA, PIGT, INSR, FSHB, DDB2, PHF21A, KRIT1, GRHL3, ERCC3,
EPCAM, MLH3, ALX4, GNAQ, SLC40A1, ERBB4, MLC1, IRF6, SUOX, SEC23B, XPA, TRNT1, WWP1, GATA4, XPC, PDCD10, MEN1
